Organism: Danio rerio
Source: FishEnrichr library GO Molecular Function 2018
Set type: genes annotated to a Gene Ontology molecular function

Genes (37):
ccnh ccni ccne2 ccnd2b ccno ccne1 cks2 ccnb1 ccnk cks1b cdkn1bb ccnd3 cdkn1ba si:ch211-152f23 ccny ccnb2 ccng2 ccna2 si:ch211-132b12 ccnc ccnjl ccni2 ccnt2a ccnl1b ccnt2b
ccnd2a ccng1 ccnj ccnf cdkn1cb cdkn1ca ccnd1 ccnl1a ccnb3 ccna1 ccnt1 ccnyl1

Set: cyclin-dependent protein serine/threonine kinase regulator activity (GO:0016538)
